MP_ABNORMAL_HAIR_CELL_PHYSIOLOGY
Mus musculus, MSigDB 2026.2.Mm, Mammalian Phenotype Ontology

any functional anomaly of the sensory epithelial cells of the inner ear

Exact source: MP:0003879

Members (49):
Adgrv1 Alg10 Atp2b2 Baiap2l2 Bsn Cabp2 Cacna1d Cdh23 Cdkn2d Chd7 Chrna10 Chrna9 Cib2 Clrn1 Clrn2 Espn Fscn2 Gjb6 Hpn Kcnma1 Kcnq4 Myo15a Myo1c Myo7a Nptn
Otof Otos Pax8 Pcdh15 Pdzd7 Pjvk Pls1 Plscr5 Pou1f1 Psap Ptprq Scarb2 Slc17a8 Slc26a5 Strc Tecta Thrb Tmc1 Tmc2 Tmem63b Triobp Ush1c Ush1g Whrn
